leprosy
Homo sapiens, Harmonizome dataset GAD Gene-Disease Associations

A chronic granulomatous infection caused by MYCOBACTERIUM LEPRAE. The granulomatous lesions are manifested in the skin, the mucous membranes, and the peripheral nerves. Two polar or principal types are lepromatous and tuberculoid. (Experimental Factor Ontology, EFO_0001054)

Set type: disease
Association: gene-disease associations curated from genetic association studies
Measurement: genetic association by data aggregation from genome-wide association and other genetic association studies

Genes (66):
- KIR2DL2 (killer cell immunoglobulin like receptor, two Ig domains and long cytoplasmic tail 2)
- TLR2 (toll like receptor 2)
- COA1 (cytochrome c oxidase assembly factor 1)
- MAP4K2 (mitogen-activated protein kinase kinase kinase kinase 2)
- KIR2DS4 (killer cell immunoglobulin like receptor, two Ig domains and short cytoplasmic tail 4 (gene/pseudogene))
- PSORS1C1 (psoriasis susceptibility 1 candidate 1)
- KIR2DS1 (killer cell immunoglobulin like receptor, two Ig domains and short cytoplasmic tail 1)
- VDR (vitamin D receptor)
- KIR3DL3 (killer cell immunoglobulin like receptor, three Ig domains and long cytoplasmic tail 3)
- HLA-DQA1 (major histocompatibility complex, class II, DQ alpha 1)
- IFNG (interferon gamma)
- IL2 (interleukin 2)
- HLA-A (major histocompatibility complex, class I, A)
- NOD2 (nucleotide binding oligomerization domain containing 2)
- IL12RB1 (interleukin 12 receptor subunit beta 1)
- KIR2DL3 (killer cell immunoglobulin like receptor, two Ig domains and long cytoplasmic tail 3)
- C6orf15 (chromosome 6 open reading frame 15)
- KIR2DP1 (killer cell immunoglobulin like receptor, two Ig domains pseudogene 1)
- TLR1 (toll like receptor 1)
- PACRG (parkin coregulated)
- IL10 (interleukin 10)
- LACC1 (laccase domain multifunctional purine nucleosidase 1)
- CCDC122 (coiled-coil domain containing 122)
- PTPN22 (protein tyrosine phosphatase non-receptor type 22)
- IL12RB2 (interleukin 12 receptor subunit beta 2)
- HLA-DQB1 (major histocompatibility complex, class II, DQ beta 1)
- ALS2CL (ALS2 C-terminal like)
- HLA-DRA (major histocompatibility complex, class II, DR alpha)
- HLA-B (major histocompatibility complex, class I, B)
- KIR3DL1 (killer cell immunoglobulin like receptor, three Ig domains and long cytoplasmic tail 1)
- HLA-C (major histocompatibility complex, class I, C)
- KIR2DS5 (killer cell immunoglobulin like receptor, two Ig domains and short cytoplasmic tail 5)
- KIR3DS1 (killer cell immunoglobulin like receptor, three Ig domains and short cytoplasmic tail 1)
- RPS6KA4 (ribosomal protein S6 kinase A4)
- CDC42BPG (CDC42 binding protein kinase gamma)
- MBL2 (mannose binding lectin 2)
- ARHGEF28 (Rho guanine nucleotide exchange factor 28)
- TNF (tumor necrosis factor)
- IL6 (interleukin 6)
- LAMA2 (laminin subunit alpha 2)
- NOD1 (nucleotide binding oligomerization domain containing 1)
- CD209 (CD209 molecule)
- KIR3DL2 (killer cell immunoglobulin like receptor, three Ig domains and long cytoplasmic tail 2)
- SLC11A1 (solute carrier family 11 member 1)
- MEN1 (menin 1)
- KIR2DS2 (killer cell immunoglobulin like receptor, two Ig domains and short cytoplasmic tail 2)
- PKD1L1 (polycystin 1 like 1, transient receptor potential channel interacting)
- HLA-DRB1 (major histocompatibility complex, class II, DR beta 1)
- TGFB1 (transforming growth factor beta 1)
- KIR2DL4 (killer cell immunoglobulin like receptor, two Ig domains and long cytoplasmic tail 4)
- KIR3DP1 (killer cell immunoglobulin like receptor, three Ig domains pseudogene 1)
- TAP2 (transporter 2, ATP binding cassette subfamily B member)
- KIR2DL1 (killer cell immunoglobulin like receptor, two Ig domains and long cytoplasmic tail 1)
- GNG2 (G protein subunit gamma 2)
- HLA-DOB (major histocompatibility complex, class II, DO beta)
- KIR2DL5A (killer cell immunoglobulin like receptor, two Ig domains and long cytoplasmic tail 5A)
- PKD1L1-AS1 (PKD1L1 antisense RNA 1)
- FCN2 (ficolin 2)
- PRKN (parkin RBR E3 ubiquitin protein ligase)
- KIR2DS3 (killer cell immunoglobulin like receptor, two Ig domains and short cytoplasmic tail 3)
- LTA (lymphotoxin alpha)
- ADGB (androglobin)
- TNFSF15 (TNF superfamily member 15)
- TLR4 (toll like receptor 4)
- RIPK2 (receptor interacting serine/threonine kinase 2)
- VARS2 (valyl-tRNA synthetase 2, mitochondrial)
